Organism: Homo sapiens
Source: KEA3, PhosphoNetworks.rawKSI library
Content: substrates found on protein microarrays (PhosphoNetworks)

Substrates (66):
- ABI2 (abl interactor 2)
- ACAP2 (ArfGAP with coiled-coil, ankyrin repeat and PH domains 2)
- AGER (advanced glycosylation end-product specific receptor)
- ARAP1 (ArfGAP with RhoGAP domain, ankyrin repeat and PH domain 1)
- AURKC (aurora kinase C)
- BMX (BMX non-receptor tyrosine kinase)
- CHGB (chromogranin B)
- CHIC2 (cysteine rich hydrophobic domain 2)
- CPTP (ceramide-1-phosphate transfer protein)
- CSDE1 (cold shock domain containing E1)
- CSRP2 (cysteine and glycine rich protein 2)
- CSRP3 (cysteine and glycine rich protein 3)
- CTBP1 (C-terminal binding protein 1)
- CTTN (cortactin)
- DAZAP1 (DAZ associated protein 1)
- EIF4B (eukaryotic translation initiation factor 4B)
- EIF4ENIF1 (eukaryotic translation initiation factor 4E nuclear import factor 1)
- EIF4H (eukaryotic translation initiation factor 4H)
- ERCC6L (ERCC excision repair 6 like DNA helicase)
- FAM110D (family with sequence similarity 110 member D)
- FIP1L1 (factor interacting with PAPOLA and CPSF1)
- GATA3 (GATA binding protein 3)
- HNRNPH3 (heterogeneous nuclear ribonucleoprotein H3)
- IRF3 (interferon regulatory factor 3)
- LAS1L (LAS1 like ribosome biogenesis factor)
- LDOC1 (LDOC1 regulator of NFKB signaling)
- LIG1 (DNA ligase 1)
- MBNL3 (muscleblind like splicing regulator 3)
- MDM4 (MDM4 regulator of p53)
- MIS18BP1 (MIS18 binding protein 1)
- MLX (MAX dimerization protein MLX)
- MTA1 (metastasis associated 1)
- NCBP2 (nuclear cap binding protein subunit 2)
- NFATC4 (nuclear factor of activated T cells 4)
- NFYB (nuclear transcription factor Y subunit beta)
- NUP133 (nucleoporin 133)
- PDLIM5 (PDZ and LIM domain 5)
- PLG (plasminogen)
- POP7 (POP7 ribonuclease P/MRP subunit)
- PRKAG3 (protein kinase AMP-activated non-catalytic subunit gamma 3)
- PRKAR1A (protein kinase cAMP-dependent type I regulatory subunit alpha)
- RBPMS (RNA binding protein, mRNA processing factor)
- RNF114 (ring finger protein 114)
- RUNX1T1 (RUNX1 partner transcriptional co-repressor 1)
- RUVBL2 (RuvB like AAA ATPase 2)
- SLC4A1AP (solute carrier family 4 member 1 adaptor protein)
- SMAD2 (SMAD family member 2)
- SMPX (small muscle protein X-linked)
- SPAG7 (sperm associated antigen 7)
- SSX2 (SSX family member 2)
- SSX3 (SSX family member 3)
- TDP2 (tyrosyl-DNA phosphodiesterase 2)
- TERF2IP (TERF2 interacting protein)
- TONSL (tonsoku like, DNA repair protein)
- TRIM26 (tripartite motif containing 26)
- TRIP10 (thyroid hormone receptor interactor 10)
- TRMO (tRNA methyltransferase O)
- TSC22D4 (TSC22 domain family member 4)
- UBE2I (ubiquitin conjugating enzyme E2 I)
- UHMK1 (U2AF homology motif kinase 1)
- XPO1 (exportin 1)
- XRCC1 (X-ray repair cross complementing 1)
- ZBED1 (zinc finger BED-type containing 1)
- ZDHHC5 (zDHHC palmitoyltransferase 5)
- ZHX1 (zinc fingers and homeoboxes 1)
- ZNF160 (zinc finger protein 160)

Kinase: PTK6 (protein tyrosine kinase 6)
